Phenotype: extra distal tip cells
Species: Caenorhabditis elegans
Database: WormBase phenotype annotations
Description: Animals produce an excess number of distal tip cells compared to controls.
Identifier: WBPhenotype:0001927
Parent terms: is a distal tip cell development variant; is a cell number increased

Genes whose perturbation gives this phenotype (9):
- C37A2.t1 (tRNA-Cys): (allele) WBPaper00029347
- anr-45 (ncRNA): (RNAi) WBPaper00029347
- nhr-25 (Nuclear hormone receptor family member nhr-25): (RNAi) WBPaper00033102; (RNAi) WBPaper00028371
- cdk-2 (Cyclin-dependent kinase 2;cyclin-dependent kinase): (allele) WB:WBVar00251161; (RNAi) WBPaper00029347
- bet-1 (Bromodomain-containing protein bet-1): (RNAi) WBPaper00036007
- mys-2 (Histone acetyltransferase): (RNAi) WBPaper00036007
- cye-1 (G1/S-specific cyclin-E): (allele) WBPaper00029347; (RNAi) WBPaper00029347
- mys-1 (Histone acetyltransferase Tip60 homolog): (RNAi) WBPaper00036007
- cki-1 (Cyclin-dependent kinase inhibitor 1): (RNAi) WBPaper00006209; (RNAi) WBPaper00029347
